LTN1 (Homo sapiens): relations recorded in curated interaction databases

LTN1 interacts with ACACA (BioGRID) [PMID 29540532]; ACACB (BioGRID) [PMID 29540532]; AGO1 (BioGRID) [PMID 35325613]; ALDH3A2 (IntAct/BioGRID) [PMID 26186194, 28514442, 33961781]; ASXL1 (BioGRID) [PMID 32683582]; B3GALT2 (IntAct/BioGRID) [PMID 26186194, 28514442, 33961781]; BAG1 (IntAct/BioGRID) [PMID 25036637]; BCL2L14 (IntAct/BioGRID) [PMID 30833792]; BRD1 (BioGRID) [PMID 31753913]; C19orf38 (BioGRID) [PMID 33961781]; C3orf18 (BioGRID) [PMID 33961781]; C9orf78 (BioGRID) [PMID 35241646]; CA14 (IntAct/BioGRID) [PMID 26186194, 28514442, 33961781]; CCDC93 (IntAct/BioGRID) [PMID 26496610]; CCNF (BioGRID) [PMID 36114006]; CD226 (BioGRID) [PMID 33961781]; CD244 (IntAct/BioGRID) [PMID 26186194, 28514442]; CD40 (BioGRID) [PMID 33961781]; CD74 (IntAct/BioGRID) [PMID 30833792]; CD79B (IntAct/BioGRID) [PMID 28514442, 33961781]; CEP97 (IntAct/BioGRID) [PMID 26496610]; CFTR (IntAct/BioGRID) [PMID 26618866]; CHMP2B (IntAct/BioGRID) [PMID 26496610]; CHRM3 (IntAct/BioGRID) [PMID 28514442, 33961781]; CLSPN (IntAct/BioGRID) [PMID 26496610].
LTN1 interacts with CLUAP1 (BioGRID) [PMID 29615496]; CTDP1 (IntAct/BioGRID) [PMID 26496610, 31240132]; CUL3 (BioGRID) [PMID 35563538]; CXCR6 (BioGRID) [PMID 25578875, 25877867, 29540532]; DENND6A (BioGRID) [PMID 34079125]; DGCR2 (BioGRID) [PMID 33961781]; DHCR7 (IntAct/BioGRID) [PMID 26496610]; DIMT1 (BioGRID) [PMID 29540532]; DKKL1 (IntAct/BioGRID) [PMID 28514442, 33961781]; DOCK4 (BioGRID) [PMID 29540532]; DUSP2 (BioGRID) [PMID 28675297]; DUSP9 (IntAct/BioGRID) [PMID 27880917]; DVL1 (BioGRID) [PMID 29540532]; E2F7 (BioGRID) [PMID 29540532]; ECH1 (IntAct) [PMID 29426014]; EGFR (IntAct/BioGRID) [PMID 23956138, 35384245]; EIF6 (BioGRID) [PMID 34079125]; EPHA1 (IntAct/BioGRID) [PMID 28514442, 33961781]; ESR1 (IntAct/BioGRID) [PMID 31527615]; ESR2 (BioGRID) [PMID 29509190]; EXOC1 (IntAct) [PMID 31413325]; FAM174A (IntAct/BioGRID) [PMID 28514442, 33961781]; FCER1A (BioGRID) [PMID 33961781]; FCGR3A (BioGRID) [PMID 33961781]; FEN1 (IntAct/BioGRID) [PMID 26496610].
LTN1 interacts with FHIP1A (IntAct) [PMID 34882091]; FILIP1L (BioGRID) [PMID 29540532]; GABRA1 (BioGRID) [PMID 36030824]; GPR17 (BioGRID) [PMID 33961781]; GPR182 (BioGRID) [PMID 33961781]; GTF2B (BioGRID) [PMID 29540532]; HCST (BioGRID) [PMID 33961781]; HES4 (IntAct/BioGRID) [PMID 20195357]; HIGD1A (BioGRID) [PMID 29540532]; HLA-B (IntAct/BioGRID) [PMID 26186194, 28514442, 33961781]; HPX (IntAct/BioGRID) [PMID 26496610]; IGF1R (IntAct/BioGRID) [PMID 35384245]; IGHM (BioGRID) [PMID 33961781]; IL2RA (BioGRID) [PMID 33961781]; ILKAP (IntAct/BioGRID) [PMID 26496610]; IQCB1 (IntAct/BioGRID) [PMID 21565611]; IRAK1 (IntAct/BioGRID) [PMID 32707033]; IRAK4 (BioGRID) [PMID 35831314]; IRF7 (IntAct/BioGRID) [PMID 21903422]; IVNS1ABP (BioGRID) [PMID 29540532]; JAK1 (BioGRID) [PMID 29540532]; KCNMB3 (BioGRID) [PMID 33961781]; KIF18B (IntAct/BioGRID) [PMID 26496610]; KIF2A (IntAct/BioGRID) [PMID 26496610]; KIR2DL4 (BioGRID) [PMID 33961781].
LTN1 interacts with KIR2DS2 (IntAct/BioGRID) [PMID 26186194, 28514442]; KRT8 (BioGRID) [PMID 34079125]; LAMP3 (IntAct/BioGRID) [PMID 28514442, 33961781]; LRRC25 (BioGRID) [PMID 33961781]; LRRC31 (BioGRID) [PMID 33005030]; LRRC49 (BioGRID) [PMID 29540532]; MAP2K7 (BioGRID) [PMID 29540532]; MAPK3 (IntAct/BioGRID) [PMID 26496610, 32707033]; MBOAT1 (IntAct/BioGRID) [PMID 26496610]; MMS19 (BioGRID) [PMID 22678362]; MRPL13 (BioGRID) [PMID 29540532]; MRPL15 (BioGRID) [PMID 29540532]; MRPL19 (BioGRID) [PMID 29540532]; MRPL2 (BioGRID) [PMID 29540532]; MRPL24 (BioGRID) [PMID 29540532]; MRPL28 (BioGRID) [PMID 29540532]; MRPL30 (BioGRID) [PMID 29540532]; MRPL37 (BioGRID) [PMID 29540532]; MRPL4 (BioGRID) [PMID 29540532]; MRPL41 (BioGRID) [PMID 29540532]; MRPL48 (BioGRID) [PMID 29540532]; MRPL50 (BioGRID) [PMID 29540532]; MRPL55 (BioGRID) [PMID 29540532]; MRPS30 (BioGRID) [PMID 29540532]; MRTFB (BioGRID) [PMID 29540532].
LTN1 interacts with MYC (BioGRID) [PMID 29467282]; MYH10 (BioGRID) [PMID 29540532]; MYH14 (BioGRID) [PMID 29540532]; MYH9 (BioGRID) [PMID 29540532]; MYO5B (BioGRID) [PMID 29540532]; NEMF (BioGRID) [PMID 25578875, 25877867, 29540532]; NICN1 (BioGRID) [PMID 29540532]; NMI (BioGRID) [PMID 35831314]; NOP14 (BioGRID) [PMID 29540532]; NPAT (IntAct/BioGRID) [PMID 26496610]; NPM1 (IntAct/BioGRID) [PMID 30021884]; NPTN (BioGRID) [PMID 33961781]; NPY2R (IntAct/BioGRID) [PMID 28514442, 33961781]; NTRK1 (IntAct/BioGRID) [PMID 25921289, 35384245]; NTRK3 (IntAct/BioGRID) [PMID 35384245]; OPALIN (BioGRID) [PMID 33961781]; OTUD4 (BioGRID) [PMID 29540532]; P2RY10 (BioGRID) [PMID 33961781]; P2RY6 (IntAct/BioGRID) [PMID 30833792]; PARD6B (IntAct/BioGRID) [PMID 26496610]; PC (BioGRID) [PMID 29540532]; PCCA (BioGRID) [PMID 29540532]; PDGFRB (IntAct/BioGRID) [PMID 35384245]; PFKFB3 (BioGRID) [PMID 29540532]; PLD3 (IntAct/BioGRID) [PMID 26496610].
LTN1 interacts with PLEKHA4 (BioGRID) [PMID 31091453]; PNPT1 (IntAct/BioGRID) [PMID 26496610]; PPM1B (BioGRID) [PMID 29540532]; PRMT5 (BioGRID) [PMID 29540532]; PRPF19 (BioGRID) [PMID 26344197]; PSIP1 (BioGRID) [PMID 35831314]; PTP4A3 (IntAct) [PMID 17353931]; PTPMT1 (BioGRID) [PMID 28675297]; PTPN1 (IntAct/BioGRID) [PMID 26496610]; PTPRN (BioGRID) [PMID 27432908]; PTPRR (BioGRID) [PMID 28675297]; RARA (BioGRID) [PMID 30021884]; RNF11 (BioGRID) [PMID 28292929]; RNF19B (IntAct/BioGRID) [PMID 28514442, 33961781]; RPA1 (BioGRID) [PMID 26344197]; RPA3 (BioGRID) [PMID 26344197]; RPL6 (BioGRID) [PMID 25877867]; RPL7 (BioGRID) [PMID 27926780]; RPS6KA1 (BioGRID) [PMID 29540532, 31678930]; RPS6KA2 (BioGRID) [PMID 31678930]; RPS6KA3 (BioGRID) [PMID 31678930]; RPS6KA6 (BioGRID) [PMID 31678930]; SEC61B (BioGRID) [PMID 25877867]; SEM1 (IntAct/BioGRID) [PMID 24811749]; SIGLECL1 (IntAct/BioGRID) [PMID 28514442, 33961781].
LTN1 interacts with SLAMF1 (BioGRID) [PMID 26186194]; SLC15A3 (IntAct/BioGRID) [PMID 30833792]; SLFN11 (BioGRID) [PMID 33536335]; SNRNP70 (BioGRID) [PMID 29802200]; SP100 (IntAct/BioGRID) [PMID 26496610]; SPACA1 (BioGRID) [PMID 26186194]; SRP14 (BioGRID) [PMID 35271311]; SSR1 (BioGRID) [PMID 25877867]; STING1 (IntAct/BioGRID) [PMID 21903422]; TAF4 (BioGRID) [PMID 29540532]; TAP1 (IntAct/BioGRID) [PMID 26496610]; TET3 (IntAct/BioGRID) [PMID 26496610]; TGOLN2 (IntAct/BioGRID) [PMID 26186194, 28514442, 33961781, 35696571]; TIRAP (IntAct/BioGRID) [PMID 21903422]; TMEM9 (BioGRID) [PMID 33961781]; TMPRSS11B (BioGRID) [PMID 34709727]; TMPRSS4 (BioGRID) [PMID 34709727]; TPGS1 (BioGRID) [PMID 29540532]; TPGS2 (BioGRID) [PMID 29540532]; TRIM28 (BioGRID) [PMID 29955894]; TRIM66 (BioGRID) [PMID 31753913]; TRIM67 (BioGRID) [PMID 36215168]; TRMT2A (BioGRID) [PMID 29540532]; TYRO3 (IntAct/BioGRID) [PMID 35384245]; TYW3 (BioGRID) [PMID 29540532].
LTN1 interacts with UBC (BioGRID) [PMID 19196968, 27977889]; UBE2D1 (BioGRID) [PMID 30244831]; UBE2D2 (IntAct/BioGRID) [PMID 19196968, 19690564, 29643511]; UBE2L3 (BioGRID) [PMID 29643511]; UBE3C (BioGRID) [PMID 29540532]; UGGT1 (IntAct/BioGRID) [PMID 26496610]; UNC93B1 (IntAct/BioGRID) [PMID 30833792]; VASN (IntAct/BioGRID) [PMID 28514442, 33961781]; VIRMA (BioGRID) [PMID 29507755]; WASHC2A (BioGRID) [PMID 29540532]; XRCC3 (IntAct/BioGRID) [PMID 26496610]; ZRANB1 (BioGRID) [PMID 33853758, 35944360].